GO term: kisspeptin receptor binding
Species: Canis lupus familiaris
Database: Gene Ontology annotations
Description: Binding to a kisspeptin receptor.
Identifier: GO:0031773
Synonyms: G-protein coupled receptor 54 binding; hOT7T175 receptor binding; hypogonadotropin-1 receptor binding; KiSS-1 receptor binding; metastin receptor binding
Parent terms: is a neuropeptide receptor binding
Aspect: molecular function
Evidence codes: IEA electronic annotation

Genes annotated directly (1):
- A0A8I3PE90: enables, IEA
